positive regulation of cell-matrix adhesion
Homo sapiens, Harmonizome dataset GO Biological Process Annotations 2015

Any process that activates or increases the rate or extent of cell adhesion to an extracellular matrix. (Gene Ontology, GO_0001954)

Link: http://amigo.geneontology.org/amigo/term/GO:0001954
Set type: biological process

Genes (39):
- CCL21 (C-C motif chemokine ligand 21)
- CCL25 (C-C motif chemokine ligand 25)
- CCL28 (C-C motif chemokine ligand 28)
- CCR7 (C-C motif chemokine receptor 7)
- CD36 (CD36 molecule (CD36 blood group))
- CDH13 (cadherin 13)
- CDK6 (cyclin dependent kinase 6)
- CIB1 (calcium and integrin binding 1)
- COL16A1 (collagen type XVI alpha 1 chain)
- CRIPTO (cripto, EGF-CFC family member)
- CSF1 (colony stimulating factor 1)
- EMP2 (epithelial membrane protein 2)
- EPB41L5 (erythrocyte membrane protein band 4.1 like 5)
- EPHA1 (EPH receptor A1)
- GSK3B (glycogen synthase kinase 3 beta)
- HRG (histidine rich glycoprotein)
- ILK (integrin linked kinase)
- ITGB1BP1 (integrin subunit beta 1 binding protein 1)
- KDR (kinase insert domain receptor)
- LIMS1 (LIM zinc finger domain containing 1)
- MYOC (myocilin)
- NINJ1 (ninjurin 1)
- PLEKHA2 (pleckstrin homology domain containing A2)
- PPM1F (protein phosphatase, Mg2+/Mn2+ dependent 1F)
- PRKCZ (protein kinase C zeta)
- PTK2B (protein tyrosine kinase 2 beta)
- PTPRJ (protein tyrosine phosphatase receptor type J)
- RAC1 (Rac family small GTPase 1)
- ROCK1 (Rho associated coiled-coil containing protein kinase 1)
- S100A10 (S100 calcium binding protein A10)
- SDC4 (syndecan 4)
- SFRP1 (secreted frizzled related protein 1)
- SMAD3 (SMAD family member 3)
- TEK (TEK receptor tyrosine kinase)
- TSC1 (TSC complex subunit 1)
- UTRN (utrophin)
- VEGFA (vascular endothelial growth factor A)
- VEGFC (vascular endothelial growth factor C)
- WNT4 (Wnt family member 4)
